increased protein localization to new growing cell tip
Schizosaccharomyces pombe, PomBase single-locus phenotype annotations

A cell phenotype observed in the vegetative growth phase of the life cycle in which the localization of a protein to a new growing cell tip is increased.

Identifier: FYPO:0004978
Synonyms: increased protein localisation to new growing cell tip; increased protein localization to new growing cell end; increased protein localization to new growing cell tip during vegetative growth
Parent terms: is a increased protein localization to new cell tip

Genes whose perturbation gives this phenotype (1):
- tea4 (tip elongation aberrant protein Tea4): tea4delta (deletion, microscopy) PMID:23907979
